Gene list: DACH1-20351289-CHIP-SEQ-HUMAN
Species: Homo sapiens
Database: Harmonizome dataset ChEA Transcription Factor Binding Site Profiles
Study: PMID:20351289
Set type: transcription factor binding site profile
Association: gene-transcription factor binding site profile associations from low-throughput or high-throughput transcription factor functional studies
Measurement: association by data aggregation

Genes (1639):
AAMDC, AAR2, ABCA3, ABCB6, ABCB9, ABCF3, ABHD3, ABHD5, ABTB2, ACACA, ACAD10, ACADM, ACAP2, ACBD5, ACER3, ACOT13, ACP1, ACP2, ACTN3, ACTR10, ACTR1A, ADAM15, ADAM17, ADAMTSL4, ADAMTSL4-AS1,
ADAT2, ADCK5, ADCY3, ADD1, ADGRG6, ADI1, ADIPOR2, ADNP, ADPRM, ADRM1, AGBL5, AGFG1, AGL, AGO2, AHCYL1, AHSA2P, AIMP2, AKAP10, AKAP8, AKIRIN1, AKR1B1, AKTIP, ALAS1, ALCAM, ALDH3A2,
ALDOA, ALG3, ALKBH2, ALKBH3, ALKBH5, ALOXE3, AMDHD2, AMN1, AMZ2, ANAPC15, ANKFY1, ANKMY2, ANKRD13D, ANKRD16, ANKRD26, ANKRD52, ANXA11, AP2A1, AP2A2, AP5S1, AP5Z1, API5P1, APOM, AQP11, ARF3,
ARF6, ARFIP2, ARFRP1, ARHGDIA, ARHGEF12, ARHGEF17, ARID2, ARIH1, ARK2N, ARL1, ARL15, ARL16, ARL3, ARL6IP1, ARMC6, ARPC1A, ARPC5L, ARRB1, ARRDC1-AS1, ARRDC2, ARV1, ASAP2, ASB13, ASF1B, ASH1L,
ASPSCR1, ASXL1, ASXL2, ATAD1, ATG12, ATG16L2, ATG4D, ATIC, ATL2, ATP11B, ATP23, ATP2A2, ATP5F1E, ATP5ME, ATP6AP1L, ATP6V0A1, ATP9B, ATXN2L, AURKA, AURKAIP1, AVPI1, B3GALT4, B3GAT3, B3GLCT, B4GALT3,
B4GALT5, B4GALT7, BABAM2, BACC1, BACH1, BAD, BAIAP2L1, BANP, BAX, BBOF1, BCAR3, BCL2L1, BECN1, BICC1, BICD2, BICRAL, BIRC6, BKGD, BLMH, BLTP2, BMPR1A, BMS1, BOD1L1, BOLA1, BOP1,
BPTF, BRAP, BRD9, BTBD10, BTF3, BUB3, BUD13, BYSL, C10orf88, C11ORF48, C11orf68, C12orf57, C14orf119, C16orf46, C17orf75, C18orf32, C19orf25, C19orf33, C1orf52, C2CD3, C6orf62, C7orf25, C8G, C8orf33, C8orf82,
C9orf163, C9orf40, CA10, CALM2, CALM3, CAMK1D, CAMKMT, CAMSAP2, CANT1, CANX, CAPN7, CAPNS1, CASKIN2, CATSPERD, CAVIN3, CBFB, CBLL1, CBX3, CC2D1A, CCDC107, CCDC127, CCDC137, CCDC142, CCDC40, CCDC43,
CCDC47, CCDC57, CCDC59, CCDC83, CCDC85B, CCDC87, CCDC90B, CCDC92, CCDC97, CCN3, CCND3, CCNF, CCR10, CCS, CCT2, CD320, CD47, CDC34, CDC42EP4, CDCA3, CDCA5, CDCA7, CDCA7L, CDK13, CDK17,
CDK19, CDK2AP2, CDK3, CDK4, CDK5RAP1, CDKN2AIP, CDT1, CEBPA, CEBPB, CENPB, CEP19, CEP250, CEP57, CEP57L1, CEP95, CES2, CFAP54, CHAMP1, CHD1L, CHD9, CHKA, CHMP1A, CHMP2A, CHMP4A, CHMP4B,
CHPF, CHRAC1, CHST11, CIAO2B, CIAPIN1, CIMIP6, CIPC, CITED2, CKAP4, CKS2, CLCN2, CLCN6, CLCN7, CLDN1, CLDN6, CLEC16A, CLHC1, CLOCK, CLTB, CLTC, CMSS1, CMTR1, CNIH1, CNNM2, CNOT2,
CNOT3, CNPPD1, CNPY4, CNTD1, COA1, COG1, COG8, COMMD3, COMMD5, COMMD7, COMTD1, COP1, COPS7B, COQ9, CORO1C, CORO7, COX20, COXFA4L3, CPEB2, CPEB3, CPSF1, CPSF3, CPSF6, CREB3, CREB3L4,
CREBZF, CRELD1, CRIM1, CRIPT, CRY1, CSF3, CSGALNACT2, CSNK1A1, CSNK1G2, CSRP2, CSTB, CSTF1, CTBP1, CTBP1-DT, CTDNEP1, CTDSP1, CTNS, CTSC, CUL4A, CUL9, CYB561, CYC1, CYP1B1, CYTH1, CYTH2,
CYTH3, DALRD3, DAPK3, DAZAP1, DBNL, DCAF10, DCAF6, DCAF8, DCBLD2, DCP1A, DCUN1D1, DDB1, DDIT4, DDX20, DDX5, DDX50, DDX51, DDX54, DDX55, DEDD2, DEF6, DENND2A, DENND3, DENR, DERL2,
DGAT1, DGAT2, DIDO1, DIP2A, DLAT, DLG4, DLL4, DLSTP1, DMAC2L, DNAH2, DNAJB1, DNAJC27, DNAJC5, DNMBP, DNMT1, DNMT3A, DNTTIP1, DNTTIP2, DOCK5, DOHH, DPF2, DPH3, DPH7, DPY19L4, DPY30,
DRC10, DRC9, DSCC1, DSN1, DTNB, DUSP1, DUSP12, DUSP14, DUSP22, DUSP4, DUSP5, DVL2, DYNC1LI1, DYNC1LI2, DYNLL1, DYNLL2, DYNLT2, DYNLT2B, E2F4, E2F6, E2F7, ECE2, ECH1, EDC4, EDEM2,
EDRF1, EEF1A1, EEF1AKMT1, EEF1D, EEPD1, EFCAB13, EIF2B1, EIF2B4, EIF3B, EIF3G, EIF4A2, EIF4H, EIF6, EIPR1, ELAC2, ELMOD3, ELOB, ELP6, EMC1, EMC6, EME1, EME2, ENC1, ENDOD1, ENO1,
EPAS1, EPHA2, EPHA4, EPN1, EPS8L2, ERBIN, ERC1, ERP29, ERRFI1, ESR2, ETFB, ETHE1, EXO5, EXOC3L1, EXOSC4, EXOSC5, EXT1, EZH1, FAAP100, FADD, FADS2, FAF2, FAM131A, FAM149B1, FAM161B,
FAM20C, FAM216A, FAM227B, FAM53A, FAM76B, FANCI, FASN, FASTKD3, FASTKD4, FAT1, FAT4, FBH1, FBXL15, FBXL17, FBXL20, FBXL6, FBXO31, FBXO45, FBXO5, FBXW2, FBXW5, FBXW9, FCHSD2, FDPS, FEM1B,
FERMT2, FIBP, FITM2, FKBP14, FKBP9, FLOT1, FLVCR2, FMNL3, FOSL1, FOXA3, FOXH1, FOXJ2, FOXK1, FOXK2, FOXN3, FOXQ1, FRA10AC1, FRAT1, FRAT2, FRG1, FSCN1, FTH1P16, FTL, FUT4, FXR1,
FYTTD1, FZD2, G0S2, GAA, GADD45B, GAK, GARIN5B, GATD1, GCN1, GDF5, GDF9, GDPD5, GEMIN4, GEMIN7, GEN1, GFAP, GFUS, GGA3, GGCT, GGNBP2, GID8, GIT1, GLB1L, GLCE, GLI3,
GLMN, GLUD1, GMEB2, GNE, GNPTAB, GNPTG, GOLGA3, GOLGA4, GPAA1, GPATCH8, GPBP1, GPR137, GPT2, GRB2, GRK2, GRK4, GRK6, GSDMC, GSK3B, GSS, GSTO2, GTF2H1, GTF2H3, GTF3A, GTF3C3,
GTPBP4, GXYLT1, GZF1, H1-10, H1-10-AS1, H1-2, H2AC20, H2AC4, H2AX, H2BC11, H2BC12, H2BC17, H2BC21, H2BC3, H2BC5, H3-3B, H3C2, H3C3, H4C1, H4C8, HAUS2, HDAC2, HDAC4, HEATR5B, HECTD2,
HEMK2, HERPUD2, HES1, HINT1, HIPK2, HIRA, HIRIP3, HM13, HMGA1, HMGA2, HMGN4, HNRNPA0, HNRNPA2B1, HNRNPAB, HNRNPH3, HNRNPK, HNRNPUL2, HOOK2, HPS4, HPS5, HSF1, HSP90AB1, HSP90B1, HSPA1B, HSPA4,
HSPA6, HSPD1, HSPE1, ICAM5, ID1, IDE, IFI27L1, IFT122, IFT57, IGF2BP2, IGF2BP3, IGF2R, IGHMBP2, IKZF5, IL4I1, ILF2, ILF3, ILK, ILKAP, IMMT, IMPA2, INHA, INO80, INPP5F, INSR,
INTS1, INTS15, INVS, IREB2, IRF2BP1, IRF2BP2, IRF2BPL, IRGQ, ISCU, ITGA3, ITGAV, ITGB5, JAGN1, JKAMP, JMJD4, JMJD6, JPT2, JRKL, JUNB, JUND, KANSL1, KANSL3, KAT14, KBTBD2, KBTBD3,
KBTBD4, KCNB1, KCNC4, KCNMB4, KCTD10, KCTD11, KCTD13, KCTD5, KDM2A, KDM7A, KDM8, KHDRBS3, KHK, KIAA1958, KICS2, KIF11, KIF21A, KIF9, KIFBP, KIFC2, KLC4, KLF15, KLF16, KLF7, KLHL18,
KLHL32, KMT2E, KMT5C, KPNB1, KRABD2, KRCC1, KYAT1, LAMA3, LAPTM4A, LASP1, LDLR, LENG8, LETM1, LETMD1, LHB, LINC01547, LIPA, LMBRD2, LMLN, LMNB1, LOXL4, LRATD2, LRCH3, LRP6, LRPAP1,
LRR1, LRRC14, LRRC24, LRRC37A5P, LRRC46, LRRC8A, LRRC8B, LRSAM1, LRTOMT, LSG1, LSM14A, LSM14B, MAEA, MAF1, MAFA, MAFG, MAGEF1, MAGI3, MAGOH, MAK16, MAN1A2, MANBAL, MANF, MAP1S, MAP2K2,
MAP2K7, MAP3K11, MAP3K3, MAPK1IP1L, MAPK8IP1, MAPK8IP3, MAPKAPK5, MAPKBP1, MAT2A, MATCAP1, MAZ, MBD4, MBOAT2, MBTPS1, MCM2, MCM3AP-AS1, MCOLN1, MDGA1, MDH2, MEA1, MED12L, MED13, MED20, MED23, MED26,
MEF2A, MEF2B, MEIG1, MELK, MELTF, MEPCE, METTL21A, METTL23, MFSD11, MGA, MGAT5B, MGME1, MIDEAS, MIEN1, MIF4GD, MINDY1, MIR22HG, MKRN2, MKS1, MLEC, MLLT10, MLXIP, MMAA, MMS19, MOCS3,
MOV10, MPDU1, MPLKIP, MRGBP, MRPL10, MRPL12, MRPL17, MRPL21, MRPL32, MRPL36, MRPL44, MRPL49, MRPL51, MRPL53, MRPL58, MRPS18B, MRPS23, MRPS24, MRPS33, MRPS34, MRPS7, MSL2, MT2A, MTBP, MTCH1,
MTCH2, MTERF4, MTF2, MTFR2, MTG2, MTHFS, MTMR2, MTRFR, MTRR, MUC1, MVK, MXD4, MYL6, MYLIP, MYNN, MYO18A, MYO19, MYPOP, N4BP2, NAA16, NAA25, NAA30, NAB2, NAIF1, NANP,
NANS, NAPB, NAPRT, NAV2, NBPF1, NCAPD2, NCAPD3, NCBP2, NCOA3, NCOA5, NCOR1, NDRG1, NDST2, NDUFAF5, NDUFB1, NDUFB2, NDUFS3, NDUFS6, NDUFS7, NECAB3, NEDD1, NEK4, NEMP2, NEURL2, NFE2L1,
NFE2L3, NFKBIB, NFS1, NFYA, NIN, NIPBL, NKAIN4, NKIRAS1, NME1-NME2, NME3, NOC4L, NOCT, NOG, NOL7, NOL9, NOP14, NOP2, NOP53, NOTCH1, NOXA1, NPAS2, NPC1, NPDC1, NPM1, NR1H3,
NR2C2, NR4A3, NRP2, NSD2, NSUN2, NT5C, NT5C3A, NT5DC2, NT5DC3, NT5E, NUCB2, NUDT16, NUDT3, NUFIP2, NUP214, NUP37, NUP62, NUP85, NUTF2, NXF1, NXPE3, OARD1, OGDH, OGFOD3, OGFRL1,
OMA1, OPA1, OPLAH, OPRL1, ORMDL1, OSBPL1A, OSBPL3, OSBPL8, OSER1, OTUD1, OTULIN, OVCA2, OXLD1, OXNAD1, OXSM, P3H1, P4HB, PA2G4P4, PAAF1, PABPC4, PACS1, PAF1, PAFAH1B1, PAGR1, PAK1,
PAK2, PALS2, PANK3, PARD6A, PARD6B, PARP2, PARP6, PARPBP, PATJ, PAWR, PCBP1, PCBP2, PCGF2, PCGF3, PCID2, PCIF1, PCMTD2, PCNT, PCNX1, PCNX3, PDCD10, PDCD5, PDCD6, PDE4A, PDK1,
PDK2, PDRG1, PDZD9, PEBP1, PELI2, PEX12, PEX3, PEX6, PFN2, PFN4, PGAM1, PGAM5, PHF1, PHF14, PHKG2, PHLDA1, PHTF1, PIDD1, PIGG, PIGH, PIGL, PIGW, PIGX, PIGZ, PIM1,
PIP4K2A, PLAG1, PLAGL2, PLCD3, PLEC, PLEKHA8, PLEKHM3, PLK2, PMF1, PMS2, PNMA1, PNPT1, POFUT1, POFUT2, POLD1, POLDIP2, POLDIP3, POLG, POLH, POLR1A, POLR2A, POLR2C, POLR2E, POLR2H, POLR2L,
POLR3E, POMT2, PPARD, PPDPF, PPFIA3, PPIA, PPIL4, PPM1G, PPM1M, PPP1R12A, PPP1R12C, PPP1R37, PPP1R3D, PPP1R9B, PPP2R5A, PPP4R1, PPP4R1L, PPP4R3A, PPP5C, PPP6R1, PPWD1, PRCP, PRDM10, PRDM4, PRDX2,
PRELID3B, PRIMPOL, PRKAB1, PRKAB2, PRKCA, PRKCE, PRKCQ, PRMT1, PRMT5, PRMT6, PRORSD1P, PRUNE1, PSMA7, PSMB3, PSMC3IP, PSMC4, PSMD3, PSME3, PSME4, PSMG1, PTBP1, PTDSS2, PTEN, PTK2, PTK6,
PTMA, PTPN1, PTPN21, PTPRE, PTS, PUF60, PUM2, PURB, PUS1, PVR, PWP2, PYCR3, PYM1, PYY, QTGAL, R3HCC1L, RAB11A, RAB21, RAB33B, RAB34, RAB35, RAB3IP, RAB5IF, RAB6A, RABGEF1,
RABGGTB, RABIF, RAC3, RAD23A, RAD23B, RAD9A, RAD9B, RAI14, RALA, RALGAPB, RALY, RAN, RAP1B, RAPGEF1, RBBP4, RBKS, RBM18, RBM34, RBM39, RBM45, RBM4B, RBPJ, RECQL4, REEP3, REL,
RELA, RERG, RETREG2, REV1, REX1BD, REXO1, RFC1, RFXANK, RGL2, RGS9BP, RHBDD1, RHOF, RIC8B, RIOX2, RITA1, RMI1, RMND5B, RNASEK, RNF114, RNF126, RNF130, RNF213, RNF8, ROCK2, RP9,
RPAIN, RPAP2, RPAP3, RPL10A, RPL12, RPL15, RPL18, RPL26L1, RPL27, RPL28, RPL36AL, RPL38, RPL39L, RPL5, RPLP0P2, RPP21, RPRD1B, RPS11P5, RPS14, RPS15P5, RPS21, RPS5, RPS7, RPS9, RRAS,
RRP8, RSAD1, RSF1, RSPRY1, RTCA, RTF2, RTN4RL2, RTTN, RUBCN, RUFY2, S100A13, SACK1D, SACK1E, SACM1L, SAMD10, SAMD4A, SAR1A, SAR1B, SART3, SAV1, SCAF1, SCAF11, SCAI, SCAMP3, SCAMP5,
SCLY, SCO1, SCRIB, SCRN1, SCRN2, SDC1, SDC4, SDHA, SEC14L1, SEC22C, SEC61A2, SEC61G, SEC62, SEL1L, SELENOH, SEMA7A, SENP3, SERINC3, SERPINE2, SERPINH1, SERPINI1, SERTAD2, SESN1, SETD5, SF3B2,
SFT2D1, SFXN2, SGMS1, SGPP1, SGTA, SH2B3, SH2D4B, SH2D6, SH3BGR, SH3YL1, SHARPIN, SHISA2, SHOC2, SHPK, SHTN1, SIRT1, SIRT5, SIX1, SIX5, SKA3, SKAP2, SKI, SKIDA1, SKP2, SLBP,
SLC12A2, SLC16A6, SLC17A9, SLC20A1, SLC22A15, SLC22A4, SLC25A10, SLC25A19, SLC25A22, SLC25A24, SLC25A25, SLC25A28, SLC25A32, SLC29A2, SLC2A4, SLC33A2, SLC35B1, SLC35G1, SLC38A10, SLC39A3, SLC39A7, SLC44A1, SLC52A2, SLC5A6, SLC7A6,
SLC9A5, SLIRP, SLITRK5, SLK, SLX9, SMAD3, SMARCA2, SMARCA4, SMARCC2, SMARCD2, SMARCE1, SMCO4, SMG6, SMG9, SMIM29, SMIM7, SMPD1, SMURF2, SNAI1, SNAPC1, SNAPC2, SNAPC5, SNHG11, SNRPD1, SNX14,
SNX17, SNX33, SOAT1, SOCS3, SOCS4, SOS1, SOS2, SOST, SP4, SPAG7, SPAG9, SPATA20, SPHK2, SPMIP4, SPOP, SPSB3, SPTY2D1, SQSTM1, SRCAP, SREK1, SRGAP1, SRP68, SRPK1, SRRD, SRRM2,
SRSF1, SRSF2, SRSF3, SRSF6, SS18L1, SSBP1, SSBP2, SSH1, SSH2, SSNA1, SSPN, ST3GAL1, ST7L, STAMBPL1, STARD10, STIP1, STK10, STK32C, STKLD1, STT3B, STX16, SUFU, SUGCT, SUMF2, SUV39H2,
SVIL, SYCE2, SYDE2, SYNGR2, SYNGR4, SYNM, TACO1, TADA2A, TAF10, TAF4, TAF6, TAMM41, TAOK1, TARBP2, TAS1R1, TBC1D16, TBC1D17, TBC1D20, TBC1D23, TBC1D5, TBCC, TBL1XR1, TBX6, TBXAS1, TCF19,
TCHP, TCIRG1, TCTN1, TDG, TEAD1, TEAD3, TEFM, TENT4A, TFAM, TFAP2C, TFPT, TFRC, THAP12, THAP2, THAP8, THBD, THBS3, THEM6, THOC6, TIGD5, TIGD7, TIMP2, TINF2, TIPARP, TK1,
TKFC, TLCD2, TLNRD1, TM2D3, TM4SF19, TM9SF1, TM9SF2, TM9SF3, TMED4, TMEM101, TMEM116, TMEM120B, TMEM131, TMEM134, TMEM143, TMEM147, TMEM175, TMEM179B, TMEM198, TMEM230, TMEM256, TMEM259, TMEM41A, TMEM65, TMEM80,
TMEM92, TMEM9B, TMPO, TMSB10, TMTC3, TMX1, TNIK, TNK2, TNNC2, TNRC18P2, TNS2, TOB2, TOLLIP, TOMM34, TOMM6, TONSL, TOP1, TP53BP2, TPGS1, TPRN, TRA2A, TRA2B, TRAF2, TRAF4, TRAF6,
TRAF7, TRAFD1, TRAM2, TRAPPC1, TRAPPC10, TRAPPC12, TRAPPC5, TRERF1, TRIB1, TRIB2, TRIM25, TRIM26, TRIM37, TRIM41, TRIM46, TRIM47, TRIM52, TRIM7, TRIM8, TRIP13, TRMO, TRMT5, TRPC4AP, TRPM7, TSEN54,
TSLIG1, TSNARE1, TSPAN4, TSR3, TSSC4, TSSK6, TTC13, TTC7A, TTC9C, TTI1, TTLL7, TUBA1C, TUBB2A, TUBB4B, TUFT1, TULP3, TUSC2, TVP23B, TWNK, TWSG1, TXN, TXNIP, UBA2, UBE2G2, UBE2K,
UBE2MP1, UBE2Q1, UBE2V1, UBE2Z, UBE3C, UBTD1, UBTF, UBXN7, UGCG, UGP2, UNC13D, UNC50, UQCC6, USB1, USP1, USP12, USP15, USP22, USP24, USP3, USP31, USP34, USP36, USP4, USP42,
USP5, UTP23, UTP4, VAPA, VAPB, VASP, VCL, VDAC2, VEZF1, VMA12, VPS16, VPS26B, VPS26C, VPS28, VPS29, VPS35, VPS37B, VPS53, VPS9D1, VRK3, VSIR, VSNL1, VTI1B, VWA8, WAC,
WARS2, WASHC4, WASL, WBP2, WDFY2, WDR37, WDR45B, WDR53, WDR54, WDR62, WDR74, WDR81, WDR83OS, WDR89, WDR90, WFDC3, WIPI2, WNK1, WTAP, WWC2, XPOT, XRN2, XXYLT1, YAP1, YARS2,
YBEY, YIF1A, YME1L1, YWHAG, YWHAQ, ZBTB1, ZBTB11, ZBTB12, ZBTB25, ZBTB35, ZBTB39, ZBTB4, ZBTB45, ZBTB5, ZC2HC1C, ZC3H10, ZC3H3, ZC3H6, ZCCHC8, ZCWPW1, ZDHHC16, ZDHHC3, ZER1, ZFAND3, ZFAS1,
ZFAT, ZFP2, ZFP30, ZFP36L1, ZFPL1, ZFR, ZFTRAF1, ZFYVE21, ZFYVE27, ZGPAT, ZHX1, ZMAT3, ZMIZ1, ZMYND19, ZMYND8, ZNF114, ZNF133, ZNF146, ZNF18, ZNF207, ZNF22-AS1, ZNF236, ZNF248, ZNF250, ZNF251,
ZNF296, ZNF3, ZNF319, ZNF335, ZNF34, ZNF410, ZNF446, ZNF490, ZNF512B, ZNF517, ZNF526, ZNF527, ZNF565, ZNF576, ZNF579, ZNF580, ZNF583, ZNF594, ZNF639, ZNF653, ZNF696, ZNF7, ZNF706, ZNF75A, ZNF76,
ZNF767P, ZNF768, ZNF770, ZNF775, ZNF783, ZNF787, ZNF812P, ZNFX1, ZNHIT2, ZSWIM1, ZSWIM3, ZSWIM7, ZWINT, ZZZ3
